GO term: mitotic chromosome condensation
Species: Danio rerio
Database: Gene Ontology annotations
Description: The cell cycle process in which chromatin structure is compacted prior to and during mitosis in eukaryotic cells.
Identifier: GO:0007076
Parent terms: is a chromosome condensation; is a mitotic cell cycle process; part of mitotic sister chromatid segregation
Aspect: biological process
Evidence codes: IBA biological aspect of ancestor; IEA electronic annotation

Genes annotated directly (3):
- ncapg (non-SMC condensin I complex, subunit G): involved in, IEA; IBA
- ncapd2 (non-SMC condensin I complex, subunit D2): involved in, IEA; IBA
- smc2 (structural maintenance of chromosomes 2): involved in, IBA; IEA

Genes annotated directly: involved in, IBA (4):
- smc4 (structural maintenance of chromosomes 4)
- nusap1 (nucleolar and spindle associated protein 1)
- akap8l (A-kinase anchoring protein 8 like)
- phf13 (PHD finger protein 13)
